# sensitization

Organism: Homo sapiens
Source: Gene Ontology annotations
Aspect: biological process
Evidence codes: IEA electronic annotation

An increased in a behavioral response to a repeated stimulus. For example, a shock to the tail of the marine snail Aplysia, to which the snail responds by withdrawing its gill, will result in increased gill withdrawal the next time the skin is touched.

Genes annotated directly (1):
- HTR2A (5-hydroxytryptamine receptor 2A): involved in, IEA

Identifier: GO:0046960
Parent terms: is a nonassociative learning
